Organism: Mus musculus
Source: Gene Ontology annotations
Aspect: molecular function
Evidence codes: IEA electronic annotation; ISO sequence orthology; ISS sequence or structural similarity

Genes annotated directly (4):
- Lpcat3 (lysophosphatidylcholine acyltransferase 3): enables, IEA
- Lpcat4 (lysophosphatidylcholine acyltransferase 4): enables, IEA; ISS; ISO
- Mboat1: enables, IEA
- Mboat2: enables, IEA

GO term: 1-alkenylglycerophosphoethanolamine O-acyltransferase activity
Catalysis of the reaction: 1-alkenylglycerophosphoethanolamine + acyl-CoA = 1-alkenyl-2-acyl-glycerophosphoethanolamine + CoA.
Identifier: GO:0047166
Parent terms: is a acyltransferase activity, transferring groups other than amino-acyl groups
